chemical compound accumulation: decreased (threonine)
Saccharomyces cerevisiae S288C, Saccharomyces Genome Database phenotype annotations

Parent terms: is a chemical compound accumulation: decreased

Genes whose perturbation gives this phenotype (46):
- ADK1 (adenylate kinase ADK1): null, systematic mutation set PMID:27693354
- ALF1 (Alf1p): null, systematic mutation set PMID:27693354
- BRE5 (Bre5p): null, systematic mutation set PMID:27693354
- BTS1 (farnesyltranstransferase): null, systematic mutation set PMID:27693354
- BUD31 (U2 snRNP complex subunit BUD31): null, systematic mutation set PMID:27693354
- CKA2 (casein kinase 2 catalytic subunit CKA2): null, systematic mutation set PMID:27693354
- DHH1 (DExD/H-box ATP-dependent RNA helicase DHH1): null, systematic mutation set PMID:27693354
- GOS1 (Gos1p): null, systematic mutation set PMID:27693354
- HFA1 (acetyl-CoA carboxylase HFA1): null, systematic mutation set PMID:27693354
- HUR1 (Hur1p): null, systematic mutation set PMID:27693354
- ILM1 (Ilm1p): null, systematic mutation set PMID:27693354
- ILV1 (threonine ammonia-lyase ILV1): reduction of function, classical genetics PMID:35020456
- ITR1 (myo-inositol transporter ITR1): null, systematic mutation set PMID:27693354
- KRE1 (Kre1p): null, systematic mutation set PMID:27693354
- LAT1 (dihydrolipoyllysine-residue acetyltransferase): null, systematic mutation set PMID:27693354
- MAP1 (methionine aminopeptidase MAP1): null, systematic mutation set PMID:27693354
- NHP10 (Nhp10p): null, systematic mutation set PMID:27693354
- NPR3 (Npr3p): null, systematic mutation set PMID:27693354
- PAC10 (tubulin-binding prefolding complex subunit PAC10): null, systematic mutation set PMID:27693354
- PDX3 (pyridoxamine-phosphate oxidase PDX3): null, systematic mutation set PMID:27693354
- PEX22 (ubiquitin-protein transferase activating protein PEX22): null, systematic mutation set PMID:27693354
- PEX25 (Pex25p): null, systematic mutation set PMID:27693354
- PMR1 (Ca(2+)/Mn(2+)-transporting P-type ATPase PMR1): null, systematic mutation set PMID:27693354
- PTC1 (type 2C protein phosphatase PTC1): null, systematic mutation set PMID:27693354
- ROT2 (glucan 1,3-alpha-glucosidase ROT2): null, systematic mutation set PMID:27693354
- RPS21B (40S ribosomal protein eS21 RPS21B): null, systematic mutation set PMID:27693354
- RPS27B (40S ribosomal protein eS27 RPS27B): null, systematic mutation set PMID:27693354
- SAC1 (phosphatidylinositol-3-phosphatase SAC1): null, systematic mutation set PMID:27693354
- SBE2 (Sbe2p): null, systematic mutation set PMID:27693354
- SDH5 (succinate dehydrogenase assembly factor SDH5): null, systematic mutation set PMID:27693354
- SHE4 (She4p): null, systematic mutation set PMID:27693354
- SIR2 (NAD-dependent histone deacetylase SIR2): null, systematic mutation set PMID:27693354
- SIW14 (putative tyrosine protein phosphatase SIW14): null, systematic mutation set PMID:27693354
- SLX1 (endonuclease): null, systematic mutation set PMID:27693354
- SLX5 (SUMO-targeted ubiquitin ligase complex subunit SLX5): null, systematic mutation set PMID:27693354
- SMI1 (Smi1p): null, systematic mutation set PMID:27693354
- SNF2 (SWI/SNF catalytic subunit SNF2): null, systematic mutation set PMID:27693354
- SPT10 (Spt10p): null, systematic mutation set PMID:27693354
- STE14 (protein-S-isoprenylcysteine carboxyl O-methyltransferase): null, systematic mutation set PMID:27693354
- SWF1 (palmitoyltransferase SWF1): null, systematic mutation set PMID:27693354
- SYF2 (Syf2p): null, systematic mutation set PMID:27693354
- UBP3 (mRNA-binding ubiquitin-specific protease UBP3): null, systematic mutation set PMID:27693354
- UCC1 (Ucc1p): null, systematic mutation set PMID:27693354
- VPS5 (sorting nexin 1): null, systematic mutation set PMID:27693354
- YLR111W (uncharacterized protein): null, systematic mutation set PMID:27693354
- YRR1 (Yrr1p): null, systematic mutation set PMID:27693354
